Organism: Rattus norvegicus
Source: Gene Ontology annotations
Aspect: biological process
Evidence codes: ISO sequence orthology

Genes annotated directly (2):
- Ntf4 (neurotrophin 4): acts upstream of or within, ISO
- Bdnf (brain-derived neurotrophic factor): acts upstream of or within, ISO

GO term: taste bud development
The progression of the taste bud over time, from its formation to the mature state. The taste bud is a specialized area of the tongue that contains taste receptors.
Identifier: GO:0061193
Parent terms: is a sensory organ development; part of tongue development
